# inorganic ion homeostasis

Organism: Aspergillus nidulans FGSC A4
Source: Gene Ontology annotations
Aspect: biological process
Evidence codes: IEA electronic annotation

Any process involved in the maintenance of an internal steady state of inorganic ions within an organism or cell.

Genes annotated directly: involved in, IEA (7):
ANIA_01076, ANIA_01795, ANIA_05049, ANIA_05347, ANIA_08791, ANIA_10155, ANIA_10876

Further genes annotated to more specific terms (97):
- ANIA_04131 (uncharacterized protein)
- ANIA_00789 (uncharacterized protein)
- ANIA_07011 (putative copper resistance protein Crd2)
- ANIA_05633 (uncharacterized protein)
- ANIA_10136 (putative potassium transporter)
- ANIA_03686 (uncharacterized protein)
- ANIA_08830 (protein halA)
- hapX (bZIP transcription factor HapX)
- ANIA_04990 (VIT1/CCC1 transporter family protein)
- sreA (siderophore transcription factor SreA)
- catA (catalase catA)
- ANIA_05088 (cation-translocating P-type ATPase)
- ANIA_06400 (ferric reductase family protein)
- mirB (protein mirB)
- sodA
- ANIA_10893 (uncharacterized protein)
- ANIA_01920 (putative plasma membrane antiporter)
- ANIA_05549 (putative MFS phospholipid transporter (Git1))
- ANIA_08029 (protein trkB)
- ANIA_00471 (protein vcxA)
- ANIA_07981 (NADPH oxidase family protein)
- ANIA_03117 (putative copper resistance-associated P-type ATPase)
- mirC (siderophore transporter mirC)
- ANIA_04842 (SCO family protein)
- ANIA_08864 (putative P-type ATPase)
- ANIA_03122 (ChAPs family protein)
- ANIA_07673 (Zn(2+) transporter YKE4)
- ANIA_07510 (hydrogen/calcium exchanger domain-containing protein)
- ANIA_10367 (ion-transporting P-type ATPase SPF1)
- ANIA_04932 (PAQR-type receptor gprO)
- ANIA_11138 (magnesium transporter CorA family protein)
- pmr1 (Ca(2+)/Mn(2+)-transporting P-type ATPase PMR1)
- ANIA_04814 (TMEM165/GDT1 family protein)
- atm1 (ATP-binding cassette Fe/S cluster precursor transporter atm1)
- ANIA_00773 (ferric reductase family protein)
- ANIA_01628 (Na(+)-exporting P-type ATPase enaB)
- ANIA_07173 (putative membrane bound cation transporter)
- sidC (nonribosomal siderophore peptide synthase SidC)
- phoB (protein pho80)
- sidA
- ANIA_10630 (hemolysin III family protein)
- ANIA_01876 (putative DUF21 and CBS domain protein (Mam3))
- ANIA_04235 (PGAP3/PER1 family protein)
- ANIA_05797 (inositol polyphosphate kinase VIP1)
- ANIA_02508 (cysteine desulfurase)
- ANIA_06251 (polyphosphatase DDP1)
- ANIA_03837 (glycoside hydrolase family 32 protein)
- ANIA_05035 (uncharacterized protein)
- ANIA_06642 (Na(+)-exporting P-type ATPase enaA)
- ANIA_07571 (Mechanosensitive ion channel family)
- ANIA_05856 (uncharacterized protein)
- ANIA_08197 (RNA polymerase II-binding domain-containing protein)
- ANIA_01986 (ferroxidase)
- ANIA_06053 (serine/threonine protein kinase)
- ANIA_03231 (magnesium transporter CorA family protein)
- ANIA_06107 (chloride channel protein clcA)
- ANIA_09023 (ferric reductase family protein)
- ANIA_05636 (protein trkA)
- ANIA_02056 (CCDC47 family protein)
- ANIA_05583 (protein aslA)
- ANIA_04655 (putative iron-sulfur cofactor synthesis protein (Isu1))
- pmcA (calcium-transporting ATPase pmcA)
- ANIA_10982 (putative potassium/sodium P-type ATPase)
- ANIA_07567 (PICOT family protein)
- ANIA_02827 (uncharacterized protein)
- ANIA_05132 (putative mitochondrial GTP/GDP transporter Ggc1)
- ANIA_06986 (calcium/hydrogen antiporter)
- ANIA_08271 (phosphate-sensing transcription factor PHO4)
- ANIA_06940 (magnesium transporter CorA family protein)
- ace1 (protein sltA)
- ANIA_01924 (copper fist DNA-binding domain-containing protein)
- mirA
- ANIA_07518 (ferredoxin reductase family protein)
- ANIA_00809 (DNA-directed RNA polymerase II core subunit RPO21)
- ANIA_05529 (serine/threonine protein kinase CBK1)
- ANIA_05743 (calcium-transporting ATPase)
- ANIA_04478 (putative cation chloride cotransporter)
- ANIA_03681 (Fe2+/Mn2+ transporter)
- sod2 (superoxide dismutase sodB)
- ANIA_08499 (putative siderochrome-iron transporter)
- pmcB (calcium-transporting ATPase pmcB)
- ANIA_07662 (protein freA)
- ANIA_05151 (protein gprP)
- ANIA_08710 (putative chitin biosynthesis protein (Chs5))
- ANIA_05187 (putative Na/H antiporter)
- ANIA_05821 (hydrogen/calcium exchanger domain-containing protein)
- ANIA_07250 (protein nha1)
- pmcC (putative calcium transporting ATPase (Pmc1))
- ctpA (protein ygA)
- ANIA_04266 (sodium/calcium exchanger protein)
- ANIA_01973 (v-SNARE protein VTI1)
- ANIA_04906 (ferric reductase family protein)
- ANIA_03208 (ferric reductase family protein)
- mac1 (putative copper-activated transcription factor GRISEA)
- ANIA_04733 (uncharacterized protein)
- sit1 (putative siderochrome-iron transporter Sit1)
- ANIA_10250 (uncharacterized protein)

Identifier: GO:0098771
Parent terms: is a chemical homeostasis
Child terms with annotated genes: intracellular iron ion homeostasis (34); intracellular zinc ion homeostasis (8); magnesium ion homeostasis (6); phosphate ion homeostasis (7); copper ion homeostasis (7); manganese ion homeostasis (4); calcium ion homeostasis (30); potassium ion homeostasis (11)
